Organism: Homo sapiens
Source: Harmonizome
Gene-disease associations sourced from curated repositories, GWAS catalogues, animal models and the scientific literature

## Focal Chorioretinitis
Genes: CNGB3

## Childhood Lymphocyte-Rich Classic Hodgkin Lymphoma
Genes: FUT4

## Generalized Osteopenia
Genes: CD44, PLEKHM1, TGFB1

## Coronary Arteritis
Genes: CD14, FBLIM1, GOPC, NOD1, TLR2, TNF

## Nondystrophic Myotonia
Genes: CLCN1, SCN4A

## Coloboma Of Lens
Genes: ABCB6, FGF3, FZD5, PAX6, SALL2

## Sarcoma, Engelbreth-Holm-Swarm
Genes: CYP3A4, EPO

## Speckled Corneal Dystrophy
Genes: PIKFYVE

## Acute Left-Sided Heart Failure
Genes: POMC

## Bronchopulmonary Disease
Genes: MBL2

## Phakomatosis Cesioflammea
Genes: GNA11, GNAQ

## Total Hexosaminidase Deficiency
Genes: HEXB

## Genetic Transient Congenital Hypothyroidism
Genes: DUOX2

## Parathyroid Adenoma, Somatic
Genes: CDC73, MEN1

## Odontoonychodermal Dysplasia
Genes: WNT10A

## With-The-Rule Astigmatism
Genes: CCL21

## Palatal Neoplasms
Genes: KRAS

## Plaque Morphea
Genes: BTG3

## Intraventricular Dyssynchrony
Genes: ELP1

## Pulmonic Valve Myxoma
Genes: PRKAR1A

## Generalized Dystrophic Epidermolysis Bullosa
Genes: COL7A1

## Maternal Hypotension
Genes: ADRB2, NOS3

## Metanephric Adenoma
Genes: B3GAT1, BRAF, CCND1, EPHB2, EPO, MAPK1

## Urban Schosser Spohn Syndrome
Genes: ATF6, CXCL8, DNMT1, EMD, IL10

## Chronic Necrotizing Pulmonary Aspergillosis
Genes: MBL2

## Olivopontocerebellar Hypoplasia
Hypoplasia of the cerebellum, pontine nuclei, and inferior olivary nucleus. (Human Phenotype Ontology, HP_0006955)
Genes: TSEN54

## Ovarian Gynandroblastoma
Genes: DICER1

## Ovarian Cystadenoma
Genes: AKT1, BRCA1, LMNA, PADI4

## Membranous Ventricular Septum Defect
Genes: GATA4, WDFY3

## Aortic Valve Disease 1
Genes: ENPP1, GATA5, NKX2-5, NOTCH1, ROBO4, SMAD6


Collection: DisGeNET Gene-Disease Associations
